leak channel activity
Bos taurus, Gene Ontology annotations

Enables the transport of a solute across a membrane via a narrow pore channel that is open even in an unstimulated or 'resting' state.

Identifier: GO:0022840
Parent terms: is a narrow pore channel activity
Child terms with annotated genes: potassium ion leak channel activity (13)
Aspect: molecular function
Evidence codes: IEA electronic annotation; ISS sequence or structural similarity

Genes annotated directly (2):
- SLC7A11 (solute carrier family 7 member 11): enables, IEA
- RHAG (Rh associated glycoprotein): enables, ISS

Further genes annotated to more specific terms (13):
KCNK1, KCNK10, KCNK12, KCNK13, KCNK15, KCNK16, KCNK18, KCNK3, KCNK4, KCNK5, KCNK7, KCNK9, TMEM175
